Organism: Homo sapiens
Source: Human Phenotype Ontology gene annotations

Genes with this phenotype in their diseases (2):
- MYH6 (myosin heavy chain 6): hypertrophic cardiomyopathy 14 (OMIM:613251, 1/1)
- TNNI3 (troponin I3, cardiac type): dilated cardiomyopathy 1FF (OMIM:613286, 1/5)

Phenotype: Death in middle age
Death between the age of 40 and 60 years.
Identifier: HP:0033764
Parent terms: is a Death in adulthood
